Organism: Caenorhabditis elegans
Source: Gene Ontology annotations
Aspect: molecular function
Evidence codes: IBA biological aspect of ancestor

Genes annotated directly (2):
- C24A3.4: enables, IBA
- ZK892.4 (CaiB/baiF CoA-transferase family protein ZK892.4): enables, IBA

GO term: alpha-methylacyl-CoA racemase activity
Catalysis of the reaction: (2S)-2-methylacyl-CoA = (2R)-2-methylacyl-CoA.
Identifier: GO:0008111
Parent terms: is a racemase and epimerase activity
